# cell migration involved in heart development (GO:0060973)

Organism: Danio rerio
Source: FishEnrichr library GO Biological Process 2018
Set type: genes annotated to a Gene Ontology biological process

Genes (12):
gna12a, sdc2, dnaaf1, smarca4a, cemip2, sphk2, gna13b, s1pr2, erbb2, gna13a, gata5, atp1a1a
